Organism: Homo sapiens
Source: Harmonizome dataset HuGE Navigator Gene-Phenotype Associations
Set type: phenotype
Association: gene-phenotype associations by automated GWAS curation
Measurement: genetic association by text-mining

Genes (24):
AGT, AKT1, APOL1, BRAF, BRCA1, BRCA2, EGFR, F2, F5, FAS, HLA-B, HRAS, KRAS, MMP1, MMP3, MTHFR, NRAS, PIK3CA, RET, SERPINA1, SERPINE1, TGFB1, TLR4, TNF

Set: Necrosis
